Organism: Danio rerio
Source: Alliance of Genome Resources disease annotations
Evidence codes: IEA electronic annotation

Associated genes (24):
- cd40lg (CD40 ligand): implicated via orthology, IEA based on CD40LG (Hsa)
- mhc2dab (major histocompatibility complex class II DAB gene): implicated via orthology, IEA based on HLA-DQB1 (Hsa), HLA-DRB1 (Hsa)
- il10 (interleukin 10): implicated via orthology, IEA based on IL10 (Hsa)
- itgb3b (integrin subunit beta 3b): implicated via orthology, IEA based on ITGB3 (Hsa)
- dnmt3ba (DNA methyltransferase 3 beta, duplicate a): implicated via orthology, IEA based on DNMT3B (Hsa) | marker via orthology, IEA based on DNMT3B (Hsa)
- dnmt3bb.2 (DNA methyltransferase 3 beta, tandem duplicate b.2): implicated via orthology, IEA based on DNMT3B (Hsa) | marker via orthology, IEA based on DNMT3B (Hsa)
- dnmt3aa (DNA methyltransferase 3 alpha a): marker via orthology, IEA based on DNMT3A (Hsa)
- mhc2dgb (major histocompatibility complex class II DGB gene): implicated via orthology, IEA based on HLA-DQB1 (Hsa), HLA-DRB1 (Hsa)
- cd86 (CD86 molecule): marker via orthology, IEA based on CD86 (Hsa)
- itgb3a (integrin subunit beta 3a): implicated via orthology, IEA based on ITGB3 (Hsa)
- plat (plasminogen activator, tissue): marker via orthology, IEA based on PLAT (Hsa)
- il1fma (interleukin-1 family member A): implicated via orthology, IEA based on IL1RN (Hsa)
- dnmt3bb.3 (DNA methyltransferase beta, tandem duplicate b.3): marker via orthology, IEA based on DNMT3B (Hsa) | implicated via orthology, IEA based on DNMT3B (Hsa)
- dnmt3bb.1 (DNA methyltransferase 3 beta, tandem duplicate b.1): implicated via orthology, IEA based on DNMT3B (Hsa) | marker via orthology, IEA based on DNMT3B (Hsa)
- tgfb1a (transforming growth factor, beta 1a): marker via orthology, IEA based on TGFB1 (Hsa)
- mhc2d8.45b1 (major histocompatibility complex class II d8.45b1): implicated via orthology, IEA based on HLA-DQB1 (Hsa), HLA-DRB1 (Hsa)
- cd40 (CD40 molecule, TNF receptor superfamily member 5): marker via orthology, IEA based on CD40 (Hsa)
- mhc2dcb (major histocompatibility complex class II DCB gene): implicated via orthology, IEA based on HLA-DQB1 (Hsa), HLA-DRB1 (Hsa)
- il4 (interleukin 4): implicated via orthology, IEA based on IL4 (Hsa)
- fas (Fas cell surface death receptor): marker via orthology, IEA based on FAS (Hsa)
- mhc2dbb (major histocompatibility complex class II DBB gene): implicated via orthology, IEA based on HLA-DQB1 (Hsa), HLA-DRB1 (Hsa)
- tgfb1b (transforming growth factor, beta 1b): marker via orthology, IEA based on TGFB1 (Hsa)
- ptpn22 (protein tyrosine phosphatase non-receptor type 22): implicated via orthology, IEA based on PTPN22 (Hsa)
- dnmt3ab (DNA methyltransferase 3 alpha b): marker via orthology, IEA based on DNMT3A (Hsa)

Disease: autoimmune thrombocytopenic purpura
A primary thrombocytopenia that involves relatively few platelets in blood as a result of autoantibodies.
Identifier: DOID:8924
Synonyms: AITP; Autoimmune Thrombocytopenia; autoimmune thrombocytopenias; autoimmune thrombocytopenic purpuras; idiopathic thrombocytopenic purpura; Idiopathic Thrombocytopenic Purpuras
Parent terms: is a primary thrombocytopenia; is a Thrombocytopenic Purpura
